PRKCB (Homo sapiens): relations recorded in curated interaction databases

PRKCB interacts with ABCF2 (IntAct/BioGRID) [PMID 31980649]; ACSL5 (IntAct/BioGRID) [PMID 31980649]; ADAL (IntAct) [PMID 32814053]; AFAP1 (BioGRID/HPRD) [PMID 12134071]; AKAP12 (IntAct/BioGRID) [PMID 31980649]; AKT1 (IntAct/BioGRID) [PMID 19605547, 25640309, 31980649]; ANXA2 (HPRD) [PMID 8898866]; ANXA7 (HPRD) [PMID 11278415]; AP3S1 (IntAct/BioGRID) [PMID 31980649]; APOBEC3C (IntAct/BioGRID) [PMID 31980649]; AR (IntAct/DIP) [PMID 20228790]; ARCN1 (IntAct/BioGRID) [PMID 31980649]; ARL2 (IntAct/BioGRID) [PMID 31980649]; ARRB2 (BioGRID) [PMID 26545496, 29054428]; BAG2 (IntAct/BioGRID) [PMID 31980649]; BLVRA (BioGRID) [PMID 17639074]; BMPR2 (HPRD) [PMID 15188402]; BTK (BioGRID/HPRD) [PMID 11598012, 12679936]; CAMK2A (IntAct) [PMID 32814053]; CARD11 (BioGRID/HPRD) [PMID 16356855]; CARMIL1 (IntAct/BioGRID) [PMID 31980649]; CASR (BioGRID/HPRD) [PMID 9694886]; CCAR1 (IntAct/BioGRID) [PMID 31980649]; CCAR2 (IntAct/BioGRID) [PMID 31980649]; CD5 (HPRD) [PMID 11123317].
PRKCB interacts with CDC37 (IntAct/BioGRID) [PMID 31980649]; CDK1 (BioGRID) [PMID 11901153]; CHAT (HPRD) [PMID 15381704]; CHEK1 (IntAct/BioGRID) [PMID 31980649]; CHUK (IntAct/BioGRID/HPRD) [PMID 12070292, 25241761]; CISH (HPRD) [PMID 12618484]; CLTC (BioGRID) [PMID 31634457]; CNP (IntAct/BioGRID) [PMID 31980649]; COQ8B (IntAct/BioGRID) [PMID 32707033]; COX6C (IntAct/BioGRID) [PMID 31980649]; CPSF3 (IntAct/BioGRID) [PMID 31980649]; CSF2RB (BioGRID/HPRD) [PMID 10490850]; CYTH2 (HPRD) [PMID 10531036]; DAB2 (BioGRID/HPRD) [PMID 10542228]; DDX18 (IntAct/BioGRID) [PMID 31980649]; DDX21 (IntAct/BioGRID) [PMID 31980649]; DDX42 (IntAct/BioGRID) [PMID 31980649]; DDX46 (IntAct/BioGRID) [PMID 31980649]; DDX50 (IntAct/BioGRID) [PMID 31980649]; DELEC1 (BioGRID) [PMID 33961781]; DERL1 (IntAct/BioGRID) [PMID 31980649]; DHCR7 (IntAct/BioGRID) [PMID 31980649]; DHX33 (IntAct/BioGRID) [PMID 31980649]; DOLPP1 (IntAct/BioGRID) [PMID 31980649]; DPF2 (BioGRID) [PMID 28533407].
PRKCB interacts with DRD2 (BioGRID) [PMID 29054428]; DRD3 (BioGRID) [PMID 29054428]; DVL2 (HPRD) [PMID 12958364]; EGFR (BioGRID) [PMID 9815893]; EIF2S2 (IntAct/BioGRID) [PMID 31980649]; EIF4E (HPRD) [PMID 8662663]; EIF6 (HPRD) [PMID 14654845]; EMG1 (HPRD) [PMID 8940095]; EML3 (IntAct/BioGRID) [PMID 31980649]; EP300 (BioGRID) [PMID 11020388]; EPB41 (HPRD) [PMID 15611095]; ETF1 (IntAct/BioGRID) [PMID 31980649]; FBL (IntAct/BioGRID) [PMID 31980649]; FBXO7 (BioGRID) [PMID 27503909]; FMR1 (IntAct) [PMID 31413325]; FN1 (IntAct/BioGRID) [PMID 19738201]; GABRB2 (HPRD) [PMID 1321150]; GABRG2 (HPRD) [PMID 1321150]; GAP43 (HPRD) [PMID 8694767]; GCNT1 (HPRD) [PMID 12765965]; GDF15 (IntAct/BioGRID) [PMID 31980649]; GEMIN5 (IntAct/BioGRID) [PMID 31980649]; GJA1 (HPRD) [PMID 10871288]; GNA12 (BioGRID) [PMID 8824244]; GNA13 (BioGRID/HPRD) [PMID 8824244].
PRKCB interacts with GNB1 (BioGRID) [PMID 31634457, 36503900]; GRIN1 (HPRD) [PMID 10862698]; GRIN2B (HPRD) [PMID 12147342]; GRIN2D (HPRD) [PMID 10862698]; GRK2 (BioGRID/HPRD) [PMID 12456365, 12679936, 29054428]; GRM5 (HPRD) [PMID 15894802]; GSK3A (BioGRID/HPRD) [PMID 11035810, 11884598]; GSK3B (IntAct/BioGRID/HPRD) [PMID 1324914, 25241761]; H1-0 (BioGRID) [PMID 8034666]; H1-1 (BioGRID) [PMID 12056906]; H1-2 (IntAct/BioGRID) [PMID 31980649]; H1-4 (IntAct/BioGRID) [PMID 31980649]; H1-5 (BioGRID) [PMID 8663071]; H2AC11 (IntAct/BioGRID) [PMID 31980649]; H2AC12 (IntAct/BioGRID) [PMID 31980649]; H2AC13 (IntAct/BioGRID) [PMID 31980649]; H2AC14 (IntAct/BioGRID) [PMID 31980649]; H2AC15 (IntAct/BioGRID) [PMID 31980649]; H2AC16 (IntAct/BioGRID) [PMID 31980649]; H2AC17 (IntAct/BioGRID) [PMID 31980649]; H2AC18 (IntAct/BioGRID) [PMID 31980649]; H2AC19 (IntAct/BioGRID) [PMID 31980649]; H2AC20 (IntAct/BioGRID) [PMID 31980649]; H2AC25 (IntAct/BioGRID) [PMID 31980649]; H2AC4 (IntAct/BioGRID) [PMID 31980649].
PRKCB interacts with H2AC6 (IntAct/BioGRID) [PMID 31980649]; H2AC7 (IntAct/BioGRID) [PMID 31980649]; H2AC8 (IntAct/BioGRID) [PMID 31980649]; H2AJ (IntAct/BioGRID) [PMID 31980649]; H2AX (IntAct/BioGRID) [PMID 31980649]; H2AZ1 (IntAct/BioGRID) [PMID 31980649]; H2AZ2 (IntAct/BioGRID) [PMID 31980649]; H2BC10 (IntAct) [PMID 31980649]; H2BC11 (IntAct/BioGRID) [PMID 31980649]; H2BC12 (IntAct/BioGRID) [PMID 31980649]; H2BC12L (IntAct/BioGRID) [PMID 31980649]; H2BC13 (IntAct/BioGRID) [PMID 31980649]; H2BC14 (IntAct/BioGRID) [PMID 31980649]; H2BC15 (IntAct/BioGRID) [PMID 31980649]; H2BC21 (IntAct/BioGRID) [PMID 31980649]; H2BC3 (IntAct/BioGRID) [PMID 31980649]; H2BC4 (IntAct) [PMID 31980649]; H2BC5 (IntAct/BioGRID) [PMID 31980649]; H2BC6 (IntAct) [PMID 31980649]; H2BC7 (IntAct) [PMID 31980649]; H2BC8 (IntAct) [PMID 31980649]; H3C1 (IntAct/DIP/BioGRID) [PMID 20228790]; H3C10 (IntAct/DIP/BioGRID) [PMID 20228790]; H3C11 (IntAct/DIP/BioGRID) [PMID 20228790]; H3C12 (IntAct/DIP/BioGRID) [PMID 20228790].
PRKCB interacts with H3C13 (IntAct/BioGRID) [PMID 31980649]; H3C14 (IntAct/BioGRID) [PMID 31980649]; H3C15 (IntAct/BioGRID) [PMID 31980649]; H3C2 (IntAct/DIP/BioGRID) [PMID 20228790]; H3C3 (IntAct/DIP/BioGRID) [PMID 20228790]; H3C4 (IntAct/DIP/BioGRID) [PMID 20228790]; H3C6 (IntAct/DIP/BioGRID) [PMID 20228790]; H3C7 (IntAct/DIP/BioGRID) [PMID 20228790]; H3C8 (IntAct/DIP/BioGRID) [PMID 20228790]; H4C1 (IntAct/BioGRID) [PMID 31980649]; H4C11 (IntAct/BioGRID) [PMID 31980649]; H4C12 (IntAct/BioGRID) [PMID 31980649]; H4C13 (IntAct/BioGRID) [PMID 31980649]; H4C14 (IntAct/BioGRID) [PMID 31980649]; H4C15 (IntAct/BioGRID) [PMID 31980649]; H4C16 (IntAct/BioGRID) [PMID 31980649]; H4C2 (IntAct/BioGRID) [PMID 31980649]; H4C3 (IntAct/BioGRID) [PMID 31980649]; H4C4 (IntAct/BioGRID) [PMID 31980649]; H4C5 (IntAct/BioGRID) [PMID 31980649]; H4C6 (IntAct/BioGRID) [PMID 31980649]; H4C8 (IntAct/BioGRID) [PMID 31980649]; H4C9 (IntAct/BioGRID) [PMID 31980649]; HABP4 (HPRD) [PMID 14699138]; HMGB2 (IntAct/BioGRID) [PMID 31980649].
PRKCB interacts with HNRNPDL (IntAct/BioGRID) [PMID 31980649]; HPF1 (IntAct/BioGRID) [PMID 31980649]; HSDL2 (IntAct/BioGRID) [PMID 31980649]; HSP90AA1 (BioGRID) [PMID 22939624]; HSP90AB1 (IntAct) [PMID 22939624]; HSPA4 (BioGRID) [PMID 16954220]; HSPB1 (IntAct/BioGRID) [PMID 31980649]; HUWE1 (IntAct/BioGRID) [PMID 31980649]; IBTK (BioGRID) [PMID 21482705]; ICMT (IntAct/BioGRID) [PMID 31980649]; IFNAR2 (HPRD) [PMID 16000408]; IKBKB (IntAct/BioGRID/HPRD) [PMID 12070292, 25241761]; IKBKG (IntAct/BioGRID) [PMID 20098747]; IMPDH2 (IntAct/BioGRID) [PMID 31980649]; ITGB2 (BioGRID/HPRD) [PMID 11700305]; ITGB3 (BioGRID) [PMID 18840708]; ITGB7 (HPRD) [PMID 12682249]; KCNA5 (BioGRID) [PMID 22547057]; KDM1A (IntAct/DIP) [PMID 20228790]; KIT (HPRD) [PMID 7693453]; LBR (IntAct/BioGRID) [PMID 31980649]; LEMD3 (IntAct/BioGRID) [PMID 31980649]; LIAT1 (IntAct) [PMID 32814053]; LIG1 (BioGRID) [PMID 30639225]; LMNB1 (BioGRID/HPRD) [PMID 8034666, 11901153].
PRKCB interacts with LSP1 (BioGRID) [PMID 15090600]; LST1 (HPRD) [PMID 15090600]; LYN (IntAct/BioGRID) [PMID 23503679, 23866081]; MAGT1 (IntAct/BioGRID) [PMID 31980649]; MAPK6 (HPRD) [PMID 8626698]; MAPT (IntAct/BioGRID) [PMID 11104762, 35063084]; MARCKS (BioGRID/HPRD) [PMID 8557118, 11930178]; MBD4 (BioGRID) [PMID 33961781]; MBP (BioGRID) [PMID 24681954]; MDM2 (BioGRID) [PMID 31634457, 36503900]; MKI67 (HPRD) [PMID 10502411]; MLF2 (IntAct/BioGRID) [PMID 31980649]; MRPS5 (IntAct/BioGRID) [PMID 31980649]; MRPS6 (IntAct/BioGRID) [PMID 31980649]; MTCL3 (BioGRID) [PMID 33961781]; MTO1 (IntAct/BioGRID) [PMID 31980649]; NCAM1 (BioGRID) [PMID 12743109]; NCF1 (IntAct/BioGRID/HPRD) [PMID 11120743, 12056906, 17069809]; NDRG1 (IntAct/BioGRID) [PMID 31980649]; NOLC1 (IntAct/BioGRID) [PMID 31980649]; NR2C2 (BioGRID) [PMID 30463901]; NRGN (HPRD) [PMID 8080473]; NUMB (BioGRID/HPRD) [PMID 17203073]; OCLN (HPRD) [PMID 11502742]; OSBPL8 (IntAct/BioGRID) [PMID 31980649].
PRKCB interacts with PA2G4 (HPRD) [PMID 11325528]; PAG1 (IntAct) [PMID 23866081]; PDLIM5 (BioGRID/HPRD) [PMID 8940095]; PDLIM7 (IntAct/BioGRID) [PMID 31980649]; PDPK1 (BioGRID/HPRD) [PMID 11376011, 36503900]; PEBP1 (HPRD) [PMID 14654844]; PELO (IntAct/BioGRID) [PMID 31980649]; PHLPP1 (IntAct) [PMID 18162466]; PHLPP2 (IntAct) [PMID 18162466]; PIK3CG (IntAct/DIP) [PMID 23824069]; PKN1 (IntAct/DIP) [PMID 20228790]; PLEKHA4 (BioGRID) [PMID 31091453]; POLD1 (IntAct/BioGRID) [PMID 31980649]; PPM1A (IntAct) [PMID 18162466]; PPP1CA (BioGRID) [PMID 8749392]; PPP2CB (HPRD) [PMID 8749392]; PRKAR1A (IntAct/BioGRID) [PMID 31980649]; PRKCA (IntAct/BioGRID) [PMID 28514442, 32707033, 33961781]; PRKCD (IntAct/DIP/BioGRID) [PMID 23371553, 23455922, 32707033]; PRKCG (IntAct/BioGRID) [PMID 32707033]; PRKN (BioGRID) [PMID 35256949]; PRMT5 (HPRD) [PMID 11278382]; PTPA (BioGRID) [PMID 8749392]; PTPN11 (HPRD) [PMID 11781100]; PURB (IntAct/BioGRID) [PMID 31980649].
PRKCB interacts with RACK1 (IntAct/BioGRID/HPRD) [PMID 10480917, 18596232, 23866081, 24681954]; RASGRP3 (BIND/BioGRID/HPRD) [PMID 12730099, 15213298]; RB1 (BioGRID/HPRD) [PMID 11805327]; RBCK1 (BioGRID) [PMID 17069764, 17121852, 18303026, 23042805]; RDH14 (BioGRID) [PMID 33961781]; RGS2 (BioGRID/HPRD) [PMID 11063746]; RHPN1 (IntAct/BioGRID) [PMID 31980649]; RIGI (BioGRID) [PMID 22114345]; RIPK4 (IntAct/DIP/BioGRID) [PMID 11278382, 23371553]; RNF123 (BioGRID) [PMID 29676528]; RNF31 (BioGRID) [PMID 17069764]; RPL15 (IntAct/BioGRID) [PMID 31980649]; RPL27A (IntAct/BioGRID) [PMID 31980649]; RPS27A (BioGRID) [PMID 31980649]; RPS6KA4 (IntAct/BioGRID) [PMID 31980649]; RRAD (HPRD) [PMID 7876254]; SDC2 (BioGRID/HPRD) [PMID 9244383]; SEC24A (IntAct/BioGRID) [PMID 31980649]; SH3GL3 (IntAct/BioGRID) [PMID 31980649]; SHCBP1 (IntAct/BioGRID) [PMID 25852190, 32707033]; SLC16A1 (IntAct/BioGRID) [PMID 31980649]; SLC25A10 (IntAct/BioGRID) [PMID 31980649]; SLC25A15 (HPRD) [PMID 11003709]; SLC2A1 (IntAct/BioGRID) [PMID 31980649]; SPTAN1 (HPRD) [PMID 8163551].
PRKCB interacts with SRBD1 (IntAct/BioGRID) [PMID 31980649]; SRSF2 (IntAct/BioGRID) [PMID 31980649]; STAT1 (IntAct/BioGRID) [PMID 31980649]; STAT3 (BIND) [PMID 10446219]; STK39 (IntAct/BioGRID) [PMID 31980649]; STXBP1 (HPRD) [PMID 8631738]; SYT6 (BioGRID/HPRD) [PMID 16111671]; TAMM41 (IntAct/BioGRID) [PMID 31980649]; TBCD (IntAct/BioGRID) [PMID 31980649]; TECR (IntAct/BioGRID) [PMID 31980649]; TERF1 (IntAct/BioGRID) [PMID 21044950]; TIAM1 (BioGRID) [PMID 10212259]; TIMM44 (IntAct/BioGRID) [PMID 31980649]; TINF2 (IntAct/BioGRID) [PMID 21044950]; TNFRSF1A (BioGRID) [PMID 11078718]; TOP2A (BioGRID/HPRD) [PMID 7499337]; TRIM41 (BioGRID) [PMID 17893151]; TRIP13 (IntAct/BioGRID) [PMID 31980649]; TSEN34 (IntAct/BioGRID) [PMID 31980649]; TUBA4A (IntAct/BioGRID) [PMID 31980649]; TVP23B (IntAct/BioGRID) [PMID 31980649]; UBA52 (IntAct/BioGRID) [PMID 31980649]; UBB (IntAct/BioGRID) [PMID 31980649]; UBC (IntAct/BioGRID) [PMID 31980649]; UBXN1 (IntAct/BioGRID) [PMID 31980649].
PRKCB interacts with UHRF1 (IntAct/BioGRID) [PMID 31980649]; VTN (HPRD) [PMID 9030777]; YWHAE (BioGRID) [PMID 36503900]; YWHAG (BioGRID/HPRD) [PMID 10433554]; ZC3HC1 (IntAct/BioGRID) [PMID 31980649]; ZMYND8 (BioGRID) [PMID 11003709]; ZNF638 (IntAct/BioGRID) [PMID 31980649].